Organism: Aspergillus nidulans FGSC A4
Source: Gene Ontology annotations
Aspect: biological process
Evidence codes: IEA electronic annotation

Genes annotated directly (1):
- treB: involved in, IEA

Further genes annotated to more specific terms (11):
tpsA velB vosA orlA ANIA_02059 veA ANIA_08639 ganB treA ugp1 ANIA_10533

GO term: trehalose metabolic process
The chemical reactions and pathways involving trehalose, a disaccharide that consists of two molecules of glucose and is isomeric with sucrose.
Identifier: GO:0005991
Synonyms: mycose metabolic process; mycose metabolism; mykose metabolic process; mykose metabolism; trehalose metabolism
Parent terms: is a disaccharide metabolic process
Child terms with annotated genes: trehalose biosynthetic process (9); trehalose catabolic process (3)
